Organism: Danio rerio
Source: FishEnrichr library Phenotype GeneRIF
Set type: genes linked to the term through PubMed papers that mention both

Genes (13):
cd164, irx1b, mecom, mnx2b, notch1a, ocrl, osr1, p2rx7, sim1a, slc20a1b, wnt8a, wt1a, wwtr1

Gene list: pronephric proximal convoluted tubule
